Organism: Homo sapiens
Source: Harmonizome dataset TISSUES Text-mining Tissue Protein Expression Evidence Scores
Set type: tissue
Association: protein-tissue associations from automated text-mining of biomedical literature
Measurement: association by text-mining

Genes (2949):
CD4 IL2 FOXP3 HLA-B CTLA4 CD40 CD86 HLA-A CD40LG IL4 CD80 PRF1 CD69 TRAC TNF IL2RA CCR5 LCK HLA-C GZMB CD19 FASLG CD79A THY1 CD276
CD5 CSF2 ICAM1 NCAM1 IL10 CCR7 IL7R TBX21 TGFB1 CXCR3 CD27 CD1D MBP B3GAT1 IL17A CD7 NELFCD CXCL10 CD38 CD83 CD44 IFNA1 GATA3 CD58 IL1B
CD34 HLA-DRB1 ITGAM MOG CCL3 RAG2 CD68 CD247 IL7 PTPRC CXCL9 ITGAL TNFRSF18 RAG1 IDO1 B2M KLRK1 PMEL HLA-E CCL2 IL5 STAT6 CCR6 ERVW-1 IL6
ITGAE TIA1 CCL5 NFAT5 STAT3 STAT4 CD48 TLR4 FYN IL1A TNFRSF1A CCL21 TLR2 SELL CD8B ITGA4 VCAM1 HSPD1 CD70 TLR9 STAT1 GZMA CCL17 IFNG TNFSF9
LCP2 CCL13 CD3G IL15 TFRC CD2 KLRB1 SRC VAV1 OAT CXCR5 CCL19 ITK JAK3 KLRD1 CCL22 NOTCH1 MLANA LAMP1 CD209 CXCL12 CCL4 LTA IL21 ANXA5
LAG3 DCT CCR2 TNFSF10 CASP3 MYD88 CASP8 LYZ MAGEA3 REL LAT TNFSF4 PDCD1 KLRC1 TLR7 CD28 KLRG1 CD1C BCL2L1 CD52 TP53 CCR3 GNG8 CD8A GNLY
IL3 ADA CCL20 TNFRSF1B PLCG1 BCL6 CD3D JUN ALK TLR3 AKT1 IL22 CD1B IL18 CXCL11 TNFSF13B PTPN11 BTLA SH2D1A CCR1 CD22 CXCL13 MICA BCR IL13
AIRE DNTT ALB SYK TSPO PTPN3 CD33 INS TSLP TAL1 NT5C ICAM3 CIITA LY75 HLA-DPB1 RORC EOMES IGHV3-30 CARTPT FLT3 PNP PTPN12 MUC1 FUT4 PTPRD
HLA-G NFKBIA FN1 CD6 SELE HSPA4 MYO1G TAPBP MRAP HLA-DMA ERBB2 PDCD1LG2 DHDH KRAS APOBEC3G CXCL8 BCL2L11 LGALS9 CARS1 MTOR TG IL12RB1 FADD IFNB1 IL23A
TYR H2AC20 H2AC18 H2AC19 RBP3 DPP4 CXCR4 CCR8 BAX ATM PPBP TNFSF8 LTBR IRF4 ICOSLG IL16 TAT CARD17P MIF AFF2 LGALS1 TCHH JAK2 CRP NFATC2
CXCR6 CCL4L1 CDR1 CDR2 CD274 HNF4A CCL25 GYPC CCL4L2 CABIN1 IRF1 HLA-DRB4 SLAMF1 OSTC GRB2 CCND1 NR3C1 TMPO MRC1 SOCS3 MADCAM1 CD163 HSP90B1 GAD2 ZBTB7B
JAK1 PARP1 RELB LMO2 ACKR1 IL9 TCL1A CBL TNFSF18 LEF1 CD160 SAG BIRC5 SELP IL2RG HLA-DRB5 DLL1 WT1 NFATC1 TCF3 SLC6A7 ACP3 KIR3DL2 ITGB2 SOCS1
FOS PTPN22 RASGRP1 NCR1 GLB1 FOXP2 HBA2 MMP9 CD81 BCL11B CALR EDA KLRA1P G6PC2 KIR3DL1 HBA1 HRAS CD226 RELA HPRT1 BTK TNFRSF14 PDLIM7 PAX5 CXCL16
ARG1 CCL27 CX3CR1 CD244 CD72 BCL2 TIMD4 AHR FCER2 CD24 ICOS CR1 HLA-DQB3 IL12B CXCL1 SOS1 CD46 FYB1 MPO IL27RA MBTPS1 SKAP1 CREB1 KIR2DL1 ETS1
TRIAP1 ICAM2 CCL8 XIAP S100A9 CCL1 CD200 CDKN2A NOS2 SELPLG F8 STK16 CCL18 PRSS3 APOE MICB TSHR MAGEA1 LAMP3 HMGB1 TYK2 TLX3 IL1RN ALPG PLP1
NBPF10 ALPP ALPL LYL1 AICDA CD79B BCL10 FER C5AR1 CASP9 RUNX1 PTGDR2 IL4R S1PR1 FOXN1 KIR2DL3 VIL1 KLRC2 LYN WAS TLR5 PRAME BST2 TLX1 TLR1
NT5E CXCR1 HDAC9 TICAM2 FCGR1A IFNGR1 TERT PRTN3 TARP ITGA5 CD47 CTSS CD55 PSMB10 TF CCL11 MAPK8 AOC3 TXK FCER1G ZNF185 KIR2DL2 CD59 SATB1 HLA-DQB1
KCNN4 KLHL27 CTSC ABL1 CXCR2 HBZ RAF1 CLEC4C RUNX3 CD9 CX3CL1 STAT5A NOD2 TGFB2 ORAI1 CSN1S1 TNFRSF8 PTGS2 CCL7 TFDP3 TNFSF14 WDR11 ITGA2 IL31 LGALS3
SPN ACOT1 CISH LTB CCND3 POLR1D PIGA SRSF1 GIMAP5 LY6E VIP PPIA LMO1 CDKN1B PHB2 SIRPA CHL1 STIM1 C3 TYROBP IGHV5-51 IFNA2 GLIS2 CD1E CRLF2
MYC CDH1 IL27 CDK2 LRRC32 VEGFA ZBTB16 PHYH XCL1 RAC3 RAC1 TXN HECA MYB HSP90AA1 LILRB1 STAT5B MALT1 PTEN RNASE3 FKBP1A CXCL2 RAE1 CD200R1 PRKN
GFI1 ERAP1 PDC MAP4K1 ARHGAP45 NUP214 CRTAM ACTG1 NPM1 PAX2 TIGIT TRIM5 CNTN2 TMSB10 NPS TCF12 TRAF6 HBE1 MMP11 CD63 BATF3 SAMHD1 SPP1 MAPK14 CENPV
PPARG EBI3 CD74 TCF7 CCR4 EZR CCNT1 ART1 EGR2 SMAD3 DNAH8 CSK BAGE2 CADM1 KLF2 CD36 AXIN1 CDK4 TNFRSF11B WNT3A TLR8 SCARB2 SEPTIN4 IRF3 LMNA
CD207 LEP CD1A CD37 CCND2 HLA-DQA1 MS4A2 TNFSF11 IGH H3-7 H3-3B H3-3A TNFRSF9 SH2D2A PCNA DPT GZMK CD84 PRKDC C1R EGFR PLEK FCGR2B POMC PDCL
CALM1 GSK3B ULBP1 BATF DNMT1 IFNAR2 EPCAM CXCL5 CALM3 SCARB1 CALM2 GJB6 DLL4 NRP1 CTNNB1 CDC42 ACTB SOD2 LDLR MAPK1 VDR LTF NBPF8 CDK6 SLC5A8
LY9 TPO RIGI MSN FBXW7 ATP2C1 TNFRSF13C MMP2 CR2 P2RX7 FSCN1 CDKN1A KLF10 XCR1 SART1 IGF1 EGR3 TNFRSF25 FUT7 IRF7 FTH1 ITGA6 CNTN5 TIMP1 AFP
RAB27A RBPJ IL1R1 TRAF1 XRCC6 SLAMF6 DSG3 GSTA2 ID2 FIP1L1 UTY PPIB INPP5D MECOM EGR1 TGFBR2 KITLG CANX GSTA3 GSTA4 DNMT3B HRH2 NGFR FOLH1 UNC13D
GSTA1 AKAP17A PDE4A IL12RB2 IL2RB ITGAX IL32 CDK9 LAIR1 CSF1R TSC22D3 FTL RDX ALYREF CLEC9A CSF3 TRIM37 HDAC1 CD3E ID3 ELANE PTPA ASRGL1 HCK LOXL1
JAG1 NFKBIB SEMA4D GPR15 MX1 MAGEA4 JUND IL23R LILRB4 NLRP3 NRAS FGF7 CAT IL33 IL26 CNST SERPINA2 BCL3 TEC STAT2 CD53 TNFRSF6B HMOX1 FAS IL6R
IKBKB PIK3CD TRAF3 IZUMO1R NAAA CTRL CTSL ALCAM RNASEH2A KLK3 ULBP2 ABCB1 PIGT SPI1 SIGLEC10 CCL3L1 PRSS16 TAC1 SART3 TNFRSF21 RIPK1 DCK SWAP70 CD101 SLA
NFKB2 NGF TIAL1 FSCN3 PTGER4 FSCN2 NOTCH2 ZHX2 VIPR1 USH2A SHPK IL17RB SMAD7 DOCK8 IL10RA IFNAR1 CARD9 FGL2 INSM2 MCM8 GAPDH LAT2 TGM2 MAPK3 CREBBP
MSLN AIFM1 MAF PTPN6 PRL NFATC3 SMAD2 HDAC7 MMP3 TMEM11 DCLRE1C NECTIN2 PDE7A FOXO1 PTS MKI67 NOTCH2NLA ACE CACNA2D4 YY1 TIPARP TPBG SPIB CMA1 CREM
HBEGF LTB4R SLC35B2 NDUFA5 BIRC3 TAL2 SERPINH1 PHLDA1 F3 PTCRA CCR9 POU2AF1 TYRP1 CASP10 H2BC8 PSMB11 CEACAM8 BSG NOTCH3 IL33R CLTA RNGTT SGPL1 NFIL3 CLEC4M
SOCS5 RGMA CEACAM1 MB CTAG2 ADAM17 TLR6 CAMKV CD99 ESR1 NANP DIABLO DOCK2 PSCA HNRNPLL TNFSF15 PRDM1 HMGA2 IRF6 IGHV3-9 CDSN LPO CEACAM5 GP2 CLPS
GOT2 DLK1 PF4 NFKB1 IL18RAP CFLAR GIMAP4 CLEC4A HDLBP CARD11 H2BC6 H2BC10 HSD17B10 CTSB NOTCH4 PDGFB EIF2AK4 ANPEP FXYD5 IKZF1 FUT2 MGAT5 MIR17 ETV6 MAGEA6
GPR176 PIDD1 MAGEA10 TNFRSF4 PTPN2 C1QBP MDM2 C3AR1 BTNL2 BTN3A1 VIT PIM1 SEMA4A HSPA8 CCNB1 IL13RA2 LILRB2 F9 IRF5 NPB DGKA NFATC4 TK1 FLG EBAG9
PTPRCAP KRT14 STX11 ADAM10 BLNK LAP3 ITGB7 IGLV7-43 MERTK CD82 ITGB3 KLF13 MMP1 ANK1 CDK1 CTSD MYOM3 TCL1B PROK2 PAG1 RAC2 APOH MIR223 ELAVL1 RC3H1
AXIN2 MAPK9 IFNL3 CDA RETNLB DECR1 GAB2 NIT1 UMOD IL17RA TOP1 FCGR2A IFNL1 ATL2 BCL2A1 IRGM GOT1 MAGEC1 SPG7 APAF1 HPSE ITGA2B CTSG H2AX ESAM
CORO1A MAML1 ULBP3 NLK IL18BP HP MMP7 ATG5 PDGFRA PI3 GPI JAG2 WAPL MCF2 ZBTB32 OSM PGK1 CSF1 PRNP TMEM132D ODC1 MMP10 TFG HPR MTCP1
KHDRBS1 DOCK5 KIR3DL3 PLA2G1B PVR IL22RA1 SERPINA5 TNFRSF10B APBB1IP WARS1 CASP2 GUSB CLEC2B IRX2 IRAK4 RFXANK FBLL1 EZH2 SERPINB9 SP1 CLEC10A HAVCR1 HSPG2 TPT1 LGALS7
DNMT3A DICER1 LAIR2 CTSA MNX1 CIB1 GRAP2 HSPE1 THBS1 PLCG2 CCL24 EVPL ZAP70 SRGN JUNB UBASH3B NLRP10 BIRC2 SNRNP70 CD8B2 PHF6 PGM3 SLK FCGRT H2BC7
H2BC4 CRKL VWF CASP6 TRIM21 TNFRSF13B ZP3 IRF2 LGALS4 XPO1 HAVCR2 RASA1 FLT1 MARCHF1 SLC3A2 PTH SDC1 PALLD CHI3L1 TCIRG1 FLNC FKBP2 NOD1 ILF3 STK17B
ETS2 IRF8 MIR146A INSR MAG ITGB1 IKBKG STXBP2 LILRP1 TMSB4X MS4A1 MGAM APC FGF2 RPS6KB1 IL18R1 NSL1 AQR APRT IVL SAA1 PAK2 FCGR3A IMPDH1 VAV2
DKK1 ALOX5 BECN1 LAD1 TRAT1 PAEP PBX1 PIM2 TCF4 SERPINB1 CD96 IFNGR2 IL11 IFI30 PDPN RAB3IL1 EPHB6 CAMP SEBOX LSP1 PMP2 PPP3CB LEPR PROM1 HLA-DQA2
AR OR10A4 CAST SMARCA2 DHFR PREB CRK TNFAIP3 IGHE CLEC6A MDC1 SFTPD THPO ART3 SST NSG2 HRK ANXA1 CD14 IL21R CTSW COL17A1 KRT16 ESX1 HLX
LIG4 RDH11 GADD45B CTCF FGR OSMR SLC30A10 HDAC2 UEVLD MCAM CIMIP1 TCF7L2 KLRC3 DEF6 STIM2 NDFIP1 PLVAP GZMH MMP8 CALCA PIGN EPX APOBEC3D PLG PPP3CA
TRADD STIL HRH1 CLEC3A SRPRA ADAM22 GATA2 PIK3CG FURIN CSF2RA PRKD1 BDNF FBXO8 SOCS2 HYOU1 MTAP TBX1 SP100 TRAF2 MLLT1 CRNN FKBP4 TSN DLX3 RB1
VSIG4 LYVE1 CASP7 ADK PTPRJ CFB CXCL3 RGS1 ACAN SRY GCH1 FOXO3 IKZF4 NCF1 SEMA7A PPP2CA CAV1 ATG7 PTPN7 SEPSECS IL15RA ADRB2 CNR1 HYLS1 ADORA2A
ACKR3 EPHA2 MFGE8 S100A8 LIG3 HLA-F HCG4P11 RAD21 DHODH SRF RAPGEF1 CYTH1 NFATC2IP DAPP1 SNRPD1 DVL1 NOG RP9 CCL15 FOXG1 PNMA2 ISG20 CHST14 PDGFRB FGFR1
TNC SCGB2A2 RMND5A AQP4 GZMM IL9R BTN3A2 SKP2 PTPRN GPX1 SMPD1 PXN MET SLC2A1 LARGE1 IFNA17 PPIG NUCLEOLIN ACTA1 PLAU TOB1 S1PR4 BPIFC IRAK3 HFE
VIPR2 IL17RC EPO PDXK ATF2 HOXA9 SLC17A5 IFNA21 CLEC7A AGO2 CCL16 DNM2 LGALS8 KRTAP1-3 DUSP22 PTK2B SIL1 LRP6 FOSL1 ADGRE5 TAP2 FGF1 RFXAP SIRT1 KRTAP1-1
GADD45A MIR21 LY96 IRAK1 ATRN NLRC5 GYPE SMARCC1 HOXD9 RFX5 ZNF395 BST1 DEFB4A SLC52A3 SH2B3 HSPA9 CLEC2D BACH2 TNIP1 KDR HDAC11 AGER S100A7 NUDCD1 SMARCA4
DPP8 CCL23 C5 MAP3K8 FBL CAMLG HSPA14 ERAP2 GCG TYRO3 GAGE1 THBD APP CAMK4 P2RX5 HMGCR CRYAB TAF8 LGMN FOXP1 TREX1 LATS1 MAGEC2 RO60 IRF9
PTPN1 SP3 HMMR DHCR7 SLURP1 CD300A MEFV TGFB3 MAGEA12 CUL5 MMP12 FKBP7 FKBP9 CKAP2 DBNL MPIG6B IFT122 GFAP GPX4 UNC119 FOLR1 STEAP1 TRIM45 AHCY NLRC4
NUP98 KAT2B GYPA RORA DSG1 APOA1 FMNL1 UNG DYNLT1 SLC71A2 TRAF5 TRGV2 FCMR ICA1 HIF1A SLC25A30 CCL26 IKZF2 AVIL FKBP6 WNT5A IL17RE MAL ELF3 VAV3
MSMB BMI1 PSMA7 UHRF1 HRH4 GRAP RAET1E NFKBIE H4C3 H4C2 H4C1 H4C6 H4C5 H4C4 H4C12 H4C11 H4C9 H4C8 CXCL6 H4C15 H4C14 PDE6D H4C13 TGM4 CFP
H4C16 CDKN2C BEAN1 SHMT1 PRDX5 S100A4 BTNL9 GPX5 EBF1 PTGDS CYCS SH3BP2 FKBP3 EFNA5 HIVEP3 ADCY2 ANXA2 HSH2D DGUOK TRGV3 NCF1C SLC30A8 DPYSL5 AKAP13 PSTPIP1
ARHGDIB SORBS1 NOB1 S100B FKBP5 NECTIN1 PPARA CD200R1L ST3GAL1 PTGES TARS1 FZD1 DAP ALDH1A2 PFN1 LDHB AIF1 LTV1 TMC8 CRH IFNE ELF1 F2R SDC4 STAP2
PCLAF LILRA2 EIF2S1 SERPINA4 GAGE12I EFNB1 SOS2 YME1L1 SFRP1 MMP13 TIRAP TADA1 CTSK ANXA4 LUM STYK1 PDHX ADCYAP1 PAK1 IL10RB G6PD ORAI3 PFN2 DNASE1L3 PPP4C
TBATA HSP90AB1 AGFG2 GPC3 AXL RAD50 SIGLEC7 HDC CLTC CSPG4 F2 SPHK2 MGAT4C TYMS HLA-DPA1 RALA SOX13 PTHLH CPN1 DGKZ BLK IL17C LRPAP1 CD93 SHKBP1
KIR2DS4 TOX RASGRP4 ILF2 IL17F WNT1 CYLD DTX1 CYSLTR1 TSG101 PTPN13 STAC SCN10A EIF4EBP1 ZNF35 TRGV7 CORT SLPI MSR1 VTCN1 GPR183 TTR CCN2 HDAC6 LCA10
CD5L COPS5 FCRL3 HIVEP2 THEMIS CYB5R3 IL13RA1 BANF1 BCAR1 FGFBP2 LRP5 MNT CA9 ITPR1 RANBP17 APCS RACK1 HSF1 CDKN2B SCYL1 RARS1 HVCN1 H2AC14 H2AC7 TAP1
ABCC1 H2AC12 STING1 H2AJ MRI1 MACROH2A1 HNRNPA2B1 CTSE CNR2 MACROH2A2 RAP1GDS1 EIF4E H2AC17 PTMS GGT1 H2AZ2 H2AB1 H2AB2 GPR68 H2AC11 GNA15 ATF1 KCNA1 CD2BP2 TACR1
CHEK1 DNASE1 MBD4 DUSP5 PSMB9 FKBP10 FERMT3 H2AC8 H2AC4 PPP5C GFI1B ISG15 FLOT2 GNA11 PPP3R1 PKM SNRPA DEK LAMP2 SET EEA1 APOB IGHV4-39 CWC15 DLG1
CYTIP P4HB C1GALT1C1 APOBEC3B PTCH1 XBP1 KRT10 FABP9 LCN2 GLS MAPT PADI4 FOLR2 SUMO4 LILRA6 SUV39H1 SDC2 GLS2 CHRNA4 IFNL2 ORAI2 NEU2 PPEF1 MST1R LDB1
NHERF1 SIGLEC9 IGF1R IKZF3 CDC25A GAD1 MRE11 MIB1 RETN TGFBR1 PSMB8 ELF4 CYP1A1 PPP1CB LORICRIN MAP2K4 TOX4 BCL11A YBX1 TIMP2 KAT5 MAGT1 NR4A2 SMAD4 PASD1
TRAF4 USP36 EP300 TRPM7 CD2AP ABO PPP6C FCER1A FLNB PIAS3 SPTA1 EEF1A1P6 NBN GNPTAB RNASEL RAET1L TPP2 NR4A1 SDCBP DMBT1 BTNL8 RNF114 SIVA1 EEF1A1 RFC1
GPR83 PFN4 ATP6V0A2 ENTPD1 PPP3CC IFIT1 MAP2K3 NKG7 IFITM1 DDX19B TSNAX PKN1 PTPN9 CMC4 FCRL6 LOX PPP2CB HNRNPC SEC61A1 NCK1 MINK1 ID1 ENO2 KLRF1 IGF2R
SSB XAGE1B DOK1 C5AR2 MPL DEFB129 MUC5B RPS19 DEFA3 RANGRF HNRNPU NDN DDIT3 HNRNPM JMJD6 SP6 GNGT1 IL4I1 MMP14 IL31RA CYBB TNFSF12 CTSZ SCGB1A1 MLLT10
TFCP2 DROSHA E2F4 APOBEC3H GPR4 EIF2AK3 HOXC4 PTPN4 KMT2A NDUFAB1 LIM2 JAM3 MAP4K2 RRM1 ATG16L1 PIGR TNFRSF11A LGALS3BP DUT CA2 MPZ HCLS1 IFIH1 MMUT KDM6B
PREP H2BC26 CDC25C H2BC18 UBE2N EPHB3 PPP1CA H2BC9 MATK TSPAN1 H2BC5 TNFRSF10A RNASE1 FRAT1 TSKU PDCD11 SEMA3A PPP1R14A AP3B1 PYCARD TAB1 APOBEC3C HBB PRLR RCAN1
LMNB1 H2BC1 RAB8A FHL2 OGT SERPINB6 DYNC1I2 PGR F2RL1 PSMC6 SLAMF8 MRPS31 SSX4 SSX4B MAP2K1 GP5 S1PR3 CASP5 SIAH1 LYST FCRLA HNRNPL MINDY3 SOX4 DCLK3
C4A TRBV2 SKAP2 PROS1 ASXL1 GADD45G SLAMF7 DPP9 PSME3 NEDD4 AMH SLC11A1 TNFAIP8 SNED1 PPP1CC EPHA4 NEDD9 RARA LCN8 EFNA1 RFX1 UBE2K UNK SMUG1 CYFIP2
ITPR3 EPOR FES HBD ZFAT SPA17 IGBP1 KRT5 EVI5 KIF20A TAAR8 EPHA1 LARS1 HEBP2 AAAS ESR2 NFKBIZ IFI16 FAF1 IGF2 PTK2 FOXJ1 HLA-DQB2 DAXX PIGB
FAU NAV3 IL1R2 CIAO1 PGM1 TUB CYP27B1 ANP32B IMMT H1-5 TRBV5-4 SULT2A1 FGF6 MYEF2 ITGAD PSEN1 GGT2P NOS3 GPR162 NKAP IER2 ARG2 RAP1GAP TMC6 TP63
GSTM2 MECP2 GMPS ABCE1 ITCH RPTOR MED28 NPTN CLEC4E TREML2 XRCC4 RUNX2 PHF11 TICAM1 ATN1 FBXO10 B4GALNT1 RANGAP1 SPHK1 ATR TRBV23-1 NRARP EPHB2 ASGR2 IRAG2
BTRC ITGB8 RPL22 ARHGEF1 GCNT1 M6PR F11R AK7 POLDIP3 KCNN2 SHH PSME1 ABL2 CBLB NUF2 DYNLRB1 TIAM1 SH3KBP1 LTC4S JAML TET2 C9 PTBP1 ASGR1 TJP1
LFNG AIMP1 S1PR5 KIF21B POT1 BNIP3 ITPKB GIMAP6 FLOT1 ST8SIA2 TNFSF13 PRKCQ IRS1 WIPF1 AIM2 ATAD2 PGLYRP1 ACKR5 CDK8 CHRNA1 RGS16 PBK NACA FOSB TOMM34
BIRC7 H1-3 MSH6 PELI1 CD177 SIGIRR CFTR CP RNF39 SLC22A16 MAGEA9B MAGEA9 KPNA2 CAMK2B RET FLT3LG TGFBI LAX1 TBP LGALS2 KRT38 OPRM1 FPR1 PRKD2 MYH6
CRBN SQSTM1 CELA3B TSPAN7 NAT9 KNG1 ATP4A RASGRP3 DKK4 PRRC2A NCAPH2 SYTL3 CSN2 CSAG3 CSAG2 LPAR2 XCL2 MYCN SSX1 JPT1 ITGB4 CMKLR2 RHD TPMT SPRYD3
MIR210 KCNA2 MIXL1 FTCD PENK ZCCHC7 WNT10B COL4A3 PSMB5 FPR2 MAGEB2 GIMAP8 MEF2D OAS1 PDE4B RAP1A TRBV19 CD180 ATP12A LBP DHX9 PTPRK PANX1 SIRPG PSIP1
IRS2 CYP1B1 NFRKB SHB TALDO1 HNRNPK DYRK1A SRI ARRB1 ITGB6 ALOX15 MSH2 DUSP10 LY6K SRRM1 PTPRA ITGA3 TPI1 FGF19 AHI1 ACHE TRIM44 SMPD2 PPARGC1B FLNA
TRIM22 GP6 RNF43 RNASE2 PDCD2 BAG1 FCRL4 RBBP4 IGSF6 SERPINE1 DHX32 STAG2 PLXNA1 KRT17 MYBL1 RASGRP2 USP18 HDAC3 DMD IL6ST DR1 GNRH1 ARPP21 TNFAIP2 TTK
GRB7 FAT1 CEBPB MAPK11 CTAGE1 LIG1 VCP GFUS PDCD4 PGF TOP3A CFD RNF19B KMT2B CARD14 TIMP3 PLS3 TBK1 IGHV4-34 HHAT TRAV38-2DV8 ADAM33 AKR1B1 NAMPT TH
MUC2 RANBP2 GC TPX2 TES MAP4 PTER GTF2I IGHV1-2 DGCR2 MIR221 GHR HECW1 AREG AHSG DVL2 PTGDR VEGFC LPA MBL2 KNTC1 ENDOG MT4 MT1B TRAPPC11
MRPL55 ANLN AGO1 NFYB SPTLC2 NFYA ADSL MAPKBP1 YEATS4 USP34 RIDA TM9SF2 TM9SF4 MED10 TUBGCP2 HAUS6 MT1F INTS12 TAF13 MIX23 NUP37 BUB1B OXSR1 TAF1L MXD1
RAB1A TM9SF1 SARS1 COMMD3 BRWD3 FBXO17 MT1H LEMD2 MT1X MT1G COX5A KDM4A MAP4K5 PLK4 DDX18 CERT1 KLHL12 QPCT MT1E DTL CNOT4 ZW10 COL4A2 MAN2B2 AFTPH
MAP7 SLC22A6 CIAPIN1 NUP54 TIMELESS GLMP DCTN1 SNAPC1 POFUT2 IPO7 EIF4E1B ARL8A CAMSAP3 TAF1 MRPL37 INMT MT1A PTPMT1 ANKHD1 VPS35 TRAF3IP2 AADACL3 POGLUT1 DCLK2 ZWILCH
CAMSAP1 GTF3C1 KIF11 SLC22A9 TAF11 PRP4K SLC22A11 TLK1 YAP1 ATG9A DIS3 MKNK2 CLK3 C1QTNF1 STK4 DEAF1 GPR148 TSR2 TAB2 INCENP INTS1 ZHX1 PRKD3 ZG16B SNX3
C8G TRDMT1 DNAH14 DNAH12 L1CAM RFC2 MCM5 DMAP1 OXA1L INSIG2 ERN1 TMEM131L MARS1 RHEB EGFL8 TAF12 SUPT6H BCAP29 CPD KMT5B DZIP1 BEST1 UBA2 HIGD1A ACTR3B
SUPT5H RBFOX2 PAXIP1 TSC22D1 DNAH5 MMP17 GRAMD1B CDK12 MCM3 INSIG1 ECHS1 AFG2A TRAPPC10 CCS EIF3M SLCO3A1 DSCAM HCFC1 COX17 TMEM102 PCGF2 RPS3 MTDH IL25 CMTM7
GK5 DNAH9 IL17RD PHF2 ZFYVE1 MARK4 RPL8 KPTN WDR76 RSU1 CKLF CHODL EYA3 DYNC1H1 SRSF7 MYH10 HIRA MBNL1 AZIN1 CERS5 GLCE SSBP1 SLF1 COG5 NFKBID
HSPB3 SLC25A19 RPS9 PERP SELENOK PLXND1 NDFIP2 LYPD3 SCO1 EIF2B1 CERS6 AURKB TSPAN3 MBNL2 CDC45 APEX2 RWDD1 SHCBP1 G3BP1 CERS1 STX5 TMEM109 PRPF6 PYHIN1 DGCR8
YKT6 B4GALT6 TSC2 NDUFC2 SP8 SPOP REV3L PI16 KIF4A BRD3 IL19 NDC80 SNX1 IKBKE SAV1 THBS3 ITM2C RFK ITFG1 CCNK MPZL2 EFNB2 NUP88 HNRNPCL1 PHC1
HEXD SPTB KLF6 CHD4 MLF1 TCERG1 HOXA3 POFUT1 PLK1 ASPH LARP1B MRPL38 PRRG2 NXF1 GOSR2 DENR NDUFA13 MOGS PRDM2 LARS2 LEO1 CHMP5 CDC40 CDK13 GLI2
RHBDD3 NR2C2 ZBTB1 PRG1 KRT40 IER3 PPT2 TMA7 TNP1 ELK4 SETD7 MCM2 UBE2I RANBP3 BEST2 STK39 PANK1 MTF1 WEE1 IL1RAP LRCH1 GABARAPL1 RAB40AL BUB3 RAB12
ITM2A ENDOU LDLRAD4 OXGR1 GIN1 NCR3 DDIT4 GALNT12 PARP14 MYO10 HRG NINJ1 PRKCI SCD5 LYPLA1 NEURL1B MYL12A MARK2 MNDA TINF2 PCF11 NAA25 SEPTIN5 RPL41 PKLR
EYA2 TMPRSS15 RMI2 ST3GAL2 BPIFB2 GIMAP7 FNBP4 BCAP31 NUMB GOLIM4 PPP2R3C DDX46 MRPL3 USP2 BCL2L14 BBS1 IGSF3 SLC22A8 PLS1 PIWIL1 ATOX1 DNTTIP1 SYVN1 GIT2 CDC27
ENGASE BACE1 ATP5F1E PYM1 MRC2 TMPRSS4 PDCD10 MARK3 CERS2 PRPF18 CDC42BPG DUOXA2 KATNA1 FSTL1 SLC46A2 MCM7 KRT8 RPL31 USP21 CDC37 NTN4 CKAP5 ANAPC5 CHRD SPON1
CT45A1 CD164 U2AF1L4 MMEL1 PTRH2 MKNK1 ZFP36L1 ZNF77 COX6A1 HCST LRBA USP25 MAN2B1 LRRC8A A3GALT2 ELN CCNC FZD8 TBX20 SCAP RALGDS GATM LONP1 POLR2A SMO
EIF2B5 TAF10 CD320 ACTR1A VSTM1 PINK1 ESYT1 CDH17 RBFOX1 VWA5A RAB27B HK1 NAPA TPCN1 PBX3 CHIC2 ARL4C EXOSC5 TCP11 STX1B UCP1 ST14 PIRT PABPC1 NQO2
CHPF RPL30 WNT4 P2RX1 PPP1R18 PI4K2B CACYBP ARL14 SKIC2 GAPVD1 ME2 DNAJC14 AKTIP TTC7A HHEX DNAJB4 ZSWIM1 EIF4EBP2 ME1 ABI3BP PFKM SLC35B4 HSFX2 HSFX1 ZNF683
HMSD SMARCE1 PIK3IP1 NMT1 COXFA4 AIG1 CHID1 HYI PRELID1 RBM23 PRPF19 MFRP IL3RA HOXA10 RPGRIP1 FUT8 IL5RA ME3 PBX2 JDP2 CRYBB1 ANXA11 HSPA1B GOLM1 RBBP5
FXYD6 NIFK RPL10 PCGF1 HELB ECH1 EEF1B2 CBS BOP1 EEF2 SEMA3E EIF4A3 KLK15 TDRD7 SERPINA7 CPQ UBE2G1 ABCG2 PLA2G10 TPSG1 SYDE1 TPM1 ZNF107 TMEM129 PDCL3
VPS50 IFNA8 ABHD2 EXOSC8 KCNG1 ENAM MOB1B LURAP1 CEP55 NBPF9 NBPF15 DFFA BTN2A2 RPL3 HEXIM1 CHRNB1 RAD51 ZFPL1 PLEKHA3 CD248 ARF4 SMR3B FAP EPS15 PRPF3
C4BPA TRGC2 METTL9 PRPH MEX3C TPM3 GPD1 ADPGK NCCRP1 TRIM47 HS1BP3 HBS1L CXXC5 SLC75A1 CRTC1 UBE2G2 OAZ2 SLCO1A2 HEATR1 C6orf89 PRR7 RNLS MT3 MTMR6 PLA2G2A
NUDC EIF5 MT2A CLEC4G DOCK11 TOX3 CARMIL2 ERCC3 LMTK2 UBP1 ARF1 PIR IGF2BP3 ELAVL3 ELP2 CFH GRHPR PPIC TFAM IGHA1 CREB3L2 TMBIM6 EMP2 DEFB105B RABGAP1
HJURP MIR212 ELMO1 CRYBG2 LKAAEAR1 DCUN1D2 EXOC3 SCGB3A2 HSPB7 ADAM8 MAGEC3 NME1 POU2F1 OXR1 TP53I11 TTL KAT7 VAMP7 UBE2J2 RHO MUC4 CEP57 KRT84 GET3 ADCYAP1R1
MIR25 IL11RA HELT TXNIP DDX4 SUMF2 RPL29 STT3A HSPA1A BHLHE40 LUZP6 CHST2 KLHL2 CYTH3 MOV10 IGKV3-15 MTO1 MIRLET7D ADAR MAP3K14 PSME2 STMN1 DDX53 RPL34 CDC7
ADSS2 PMS1 CKB BRD4 RIMS1 RESF1 CSAG1 SH3BP5 PGLYRP4 PLEKHF1 SORBS2 ASNS SLC60A1 DPP10 MAGEB1 NUMA1 RUVBL2 GTPBP1 RIPK2 EPSTI1 SYTL2 ITGA10 AKAP5 DPP6 MMP16
POU2F2 PPP1R14B MDK SERP2 CRTC2 HTRA2 STT3B PMCH RETREG1 NFKBIL1 SCO2 MCRIP2 PNPO ADAM15 CRCP ACTG2 ATXN2 PLD3 P4HTM STUB1 TNKS2 NLRP1 PCDH18 DEF8 LACTB
ATP7A IFNK HAPLN1 IFRD2 NISCH NIBAN1 CBX5 FZD6 BHLHE41 ZFP36 GTPBP2 AFF4 RIPOR2 DLAT SEPTIN10 MYBL2 LINS1 GATA6 SRRM2 RPL23 E2F6 ANO7 DNAJC2 HMGN2 SCGB3A1
KCNA7 ZNF16 MAP2K6 MLLT11 STK38 ACAA2 TAMALIN ZKSCAN7 RPS6 CLOCK MC5R APLP1 KAAG1 CACNA1H CSF2RB MBD2 TNKS KCNA3 CTBP1 MIR10A MSC SLC25A18 ARRB2 TOLLIP KSR1
CREG1 NUP153 PDCD5 AP5M1 PIGC NCDN EDC4 HDAC8 NDUFB9 WDHD1 TAF7 MGAT3 MLC1 BRCA2 ACE2 NEXN TP53RK SCRT1 MGA PNN ADH4 LITAF PDS5B CLC CEBPD
MTMR1 RALB SULT1A3 CHIA STX7 COA8 CKMT1B CERK CHN2 SELENOS PLSCR1 KNL1 MYRIP ANK2 TNP2 SLC39A3 SLC44A2 SLA2 ARL6IP1 MIR27B ECI1 MPLKIP CKMT2 GALC ZNF629
DDX60 ZNF763 IRAK2 ZNF501 CUL3 RALY CACNA1B ADORA3 ZNF7 ZNF569 RPL5 DNAJB8 LOXL2 PUM3 ATP6V0A1 PPCDC MYO18A C20orf144 KRT24 UBE2D2 SRSF4 MYCT1 MLPH RBM15 MVP
ADCY1 IGKC FZD2 ZNF44 FUT1 LAMTOR2 PSMG1 UCK2 TLR10 UNC13B BCKDHB HSD11B2 GABARAP DHH MAGEB3 FMNL3 TLE5 ERF PRIM1 C1QTNF3 HABP4 TBX22 WFDC1 ROBO1 TMEM204
NOTUM PLCD1 CLNK ARHGAP44 CT83 GALK1 ACTN4 ZNF436 CNTN6 CNTLN TLCD3A PIM3 BCL6B CAPN1 E2F1 KIF5B SHC1 ADH1B GLDC PCNT RTN4 C1QB RNF128 HOXC6 CHSY1
YARS1 KLF15 EIF4G3 MICOS13 SUPT20H POLD2 PCSK6 OAZ1 DNAJC5 BUB1 NME4 NME3 PGLYRP2 SNORA29 RNH1 FKBP1C ASZ1 LMLN IFIT3 MIPEP COL18A1 SFTPA1 MRPL58 FFAR4

Gene list: t-lymphocyte
Any of several lymphocytes (as a helper T cell) that differentiate in the thymus, possess highly specific cell-surface antigen receptors, and include some that control the initiation or suppression of cell-mediated and humoral immunity (as by the regulation of T and B cell maturation and proliferation) and others that lyse antigen-bearing cells. (BRENDA Tissue and Enzyme Source Ontology, BTO_0000782)
